# male meiosis chromosome segregation

Organism: Sus scrofa
Source: Gene Ontology annotations
Aspect: biological process
Evidence codes: IBA biological aspect of ancestor

The cell cycle process in which genetic material, in the form of chromosomes, is organized and then physically separated and apportioned to two or more sets during the meiotic cell cycle in a male.

Genes annotated directly (2):
- MEIKIN (meiotic kinetochore factor): involved in, IBA
- TEX11 (testis expressed 11): involved in, IBA

Identifier: GO:0007060
Parent terms: is a meiotic chromosome segregation; part of male meiotic nuclear division
